positive regulation of translational termination
Nakaseomyces glabratus CBS 138, Gene Ontology annotations

Any process that activates or increases the frequency, rate or extent of translational termination.

Identifier: GO:0045905
Synonyms: up regulation of translational termination; up-regulation of translational termination; upregulation of translational termination
Parent terms: is a regulation of translational termination; is a positive regulation of protein-containing complex disassembly; is a positive regulation of translation
Regulates: positively regulates translational termination
Aspect: biological process
Evidence codes: IEA electronic annotation

Genes annotated directly (1):
- CAGL0I01430g: acts upstream of or within, IEA
